bHLH104 binding targets
Arabidopsis thaliana, Plant Cistrome DAP-seq (O'Malley et al. 2016)

Family: bHLH
Product: basic helix-loop-helix (bHLH) DNA-binding superfamily protein
GEO sample: GSM1925754
Assay: DAP-seq on native, methylated leaf genomic DNA
Peaks: 137
Target rule: peak summit from 1,000 bp upstream to 200 bp downstream of the gene start

Genes with a peak near their start (56):
AT4G29400, AT2G42640, AT4G36700, AT5G10340, ABI5, AT1G62420, AT2G01021, PLL4, bHLH38, AT1G61430, AT1G74780, AT1G04320, PDF1.4, AT3G06142, AT2G42750, AT3G17770, AT4G11670, AT1G22600, AT5G05250, AT4G34170, AT3G15200, LUL4, FLP, AT4G39985, AT1G79090,
AT2G01010, AT2G18540, FRO3, AT5G16610, AT1G74770, AT3G41761, AT2G01023, HMGB3, AT2G36430, AT1G12030, AT2G01020, ACR1, AT3G41979, AT4G08140, PMSR3, AT3G41762, AT4G30370, AT4G35850, AT5G03745, AT4G30380, AT3G17780, AT1G71865, SFH12, U6-1, AT1G34030,
AT3G19274, AT3G48400, OPT3, AT1G79100, AT1G33290, NUDT8
